Organism: Sus scrofa
Source: Gene Ontology annotations
Aspect: molecular function
Evidence codes: IEA electronic annotation

Genes annotated directly (1):
- EARS2 (glutamyl-tRNA synthetase 2, mitochondrial): enables, IEA

GO term: glutamate-tRNA(Gln) ligase activity
Catalysis of the reaction: tRNA(Glx) + L-glutamate + ATP = glutamyl-tRNA(Glx) + diphosphate + AMP.
Identifier: GO:0050561
Synonyms: glutamate-tRNAGln ligase activity
Parent terms: is a aminoacyl-tRNA ligase activity
